# GO0043154 negative regulation of cysteine type endopeptidase activity involved in apoptotic process

Organism: Mus musculus
Source: miEAA, miRWalk GO mature

microRNAs (29):
- mmu-miR-93-5p
- mmu-miR-26b-5p
- mmu-miR-758-3p
- mmu-miR-351-5p
- mmu-miR-17-5p
- mmu-miR-324-3p
- mmu-miR-340-5p
- mmu-miR-7b-5p
- mmu-miR-362-5p
- mmu-miR-1a-3p
- mmu-miR-20b-5p
- mmu-miR-15a-5p
- mmu-miR-149-5p
- mmu-miR-145a-5p
- mmu-miR-16-5p
- mmu-miR-223-3p
- mmu-miR-297a-5p
- mmu-miR-9-5p
- mmu-miR-150-5p
- mmu-miR-709
- mmu-miR-101a-3p
- mmu-miR-136-5p
- mmu-miR-425-5p
- mmu-miR-298-5p
- mmu-miR-451a
- mmu-miR-30e-5p
- mmu-miR-142a-3p
- mmu-let-7b-5p
- mmu-miR-23a-3p
